Constitutive Signaling by NOTCH1 PEST Domain Mutants
Homo sapiens, Harmonizome dataset Reactome Pathways 2014

Link: http://www.reactome.org/PathwayBrowser/#/R-HSA-2644606
Set type: pathway

Genes (57):
HDAC2, HDAC10, SKP1, UBB, MIB1, CDK8, HDAC5, ADAM10, RPS27A, EP300, KAT2B, FBXW7, MAML1, NCSTN, KAT2A, HDAC9, HDAC1, CCNC, TBL1XR1, HEY2, HEY1, MAMLD1, TBL1X, DLL4, NEURL1B,
NEURL1, HEYL, HDAC4, HDAC8, APH1A, HDAC3, UBA52, RBPJ, HDAC11, APH1B, MIB2, MYC, NOTCH1, CUL1, MAML2, DLL1, PSEN2, SNW1, PSENEN, NCOR2, HDAC7, JAG2, HES5, NCOR1, HES1,
MAML3, CREBBP, RBX1, HDAC6, JAG1, ADAM17, UBC
